GOBP_QUINONE_BIOSYNTHETIC_PROCESS
Homo sapiens, MSigDB 2026.2.Hs, GO biological process

quinone biosynthetic process

Exact source: GO:1901663

Members (19):
- UBIAD1 (UbiA prenyltransferase domain containing 1)
- FDXR (ferredoxin reductase)
- COQ4 (coenzyme Q4)
- NDUFA9 (NADH:ubiquinone oxidoreductase subunit A9)
- COQ9 (coenzyme Q9)
- RTN4IP1 (reticulon 4 interacting protein 1)
- COQ7 (coenzyme Q7, hydroxylase)
- FDX2 (ferredoxin 2)
- PPTC7 (protein phosphatase targeting COQ7)
- COQ3 (coenzyme Q3, methyltransferase)
- COQ5 (coenzyme Q5, methyltransferase)
- COQ6 (coenzyme Q6, monooxygenase)
- PDSS1 (decaprenyl diphosphate synthase subunit 1)
- STARD7 (StAR related lipid transfer domain containing 7)
- PDSS2 (decaprenyl diphosphate synthase subunit 2)
- COQ8B (coenzyme Q8B)
- COQ8A (coenzyme Q8A)
- ADCK2 (aarF domain containing kinase 2)
- COQ2 (coenzyme Q2, polyprenyltransferase)
